microRNA set: Tcf7l1
Species: Mus musculus
Database: miEAA, TransmiR Transcription factors precursor

microRNAs (1):
mmu-mir-6236
